# RNA catabolic process

Organism: Candida parapsilosis CDC317
Source: Gene Ontology annotations
Aspect: biological process
Evidence codes: IEA electronic annotation

The chemical reactions and pathways resulting in the breakdown of RNA, ribonucleic acid, one of the two main type of nucleic acid, consisting of a long, unbranched macromolecule formed from ribonucleotides joined in 3',5'-phosphodiester linkage.

Genes annotated directly: acts upstream of or within, IEA (7):
- CPAR2_403630 (uncharacterized protein)
- CPAR2_700760 (exosome catalytic subunit)
- CPAR2_703690 (ATP-dependent RNA helicase)
- RNH35 (ribonuclease H2 catalytic subunit)
- SKI2 (SKI complex RNA helicase subunit)
- SKI3 (SKI complex subunit tetratricopeptide repeat protein)
- SUV3 (ATP-dependent RNA helicase)

Further genes annotated to more specific terms (14):
- CPAR2_108740 (polyadenylate-binding protein)
- CPAR2_201250 (uncharacterized protein)
- CPAR2_400650 (exosome non-catalytic core subunit)
- CPAR2_406030 (uncharacterized protein)
- CPAR2_502910 (uncharacterized protein)
- CPAR2_702830 (U6 snRNA complex subunit)
- CPAR2_802540 (ribosome dissociation factor)
- CPAR2_804830 (TRAMP complex RNA-binding subunit)
- CPAR2_805580 (CCR4-NOT core subunit)
- DCP2 (decapping enzyme complex catalytic subunit)
- PAP1 (polynucleotide adenylyltransferase)
- PIF1 (DNA helicase)
- RAT1 (ssRNA exonuclease)
- RRP6 (exosome nuclease subunit)

Identifier: GO:0006401
Synonyms: RNA breakdown; RNA catabolism; RNA degradation
Parent terms: is a RNA metabolic process; is a nucleic acid catabolic process
Child terms with annotated genes: mRNA catabolic process (13); tRNA decay (1); DNA replication, removal of RNA primer (1); polyadenylation-dependent RNA catabolic process (1); RNA surveillance (7)
